GO term: GDP-mannose 4,6-dehydratase activity
Species: Caenorhabditis elegans
Database: Gene Ontology annotations
Description: Catalysis of the reaction: GDP-alpha-D-mannose = GDP-4-dehydro-6-deoxy-alpha-D-mannose + H2O.
Identifier: GO:0008446
Parent terms: is a hydro-lyase activity
Aspect: molecular function
Evidence codes: IBA biological aspect of ancestor; IDA direct assay; IEA electronic annotation

Genes annotated directly (2):
- bre-1 (GDP-mannose 4,6 dehydratase 1): enables, IDA PMID:16650000; IEA; IBA
- gmd-2 (GDP-mannose 4,6 dehydratase 2): enables, IDA PMID:16650000; IEA; IBA
